Set: male genitalia development (GO:0030539)
Species: Drosophila melanogaster
Database: FlyEnrichr library GO Biological Process GeneRIF
Set type: genes linked to the term through PubMed papers that mention both

Genes (9):
- Act5C (Actin 5C)
- AGO2 (Argonaute 2)
- bam (bag of marbles)
- BigH1 (Histone H1 variant BigH1)
- dpp (decapentaplegic)
- dsx (doublesex)
- lz (lozenge)
- p53 (p53)
- Snap24 (Synaptosomal-associated protein 24kDa)
